# Ferguson-Bonni neurodevelopmental syndrome

Organism: Homo sapiens
Source: Alliance of Genome Resources disease annotations
Evidence codes: IAGP association of genotype and phenotype; IEA electronic annotation

A syndromic intellectual disability characterized by global developmental delay, impaired intellectual development, and hypotonia with early motor delay that has material basis in homozygous mutation in the ANAPC7 gene on chromosome 12q24.

Associated genes (1):
- ANAPC7 (anaphase promoting complex subunit 7): implicated via orthology, IEA based on Anapc7 (Mmu) | implicated, IAGP

Identifier: DOID:0070677
Synonyms: FERBON
Parent terms: is a autosomal recessive disease; is a syndromic intellectual disability; is a Muscle Hypotonia
